autism, susceptibility to, 19
Homo sapiens, GenCC gene-disease validity submissions

Identifier: MONDO:0014041

Genes (1):
- EIF4E (eukaryotic translation initiation factor 4E): limited (unknown, Labcorp Genetics (formerly Invitae)) PMID:19556253
